Severe primary trimethylaminuria
Homo sapiens, Orphanet rare diseases and associated genes

A rare inborn error of metabolism characterized by the presence of large amounts of trimethylamine in urine, sweat, and breath, resulting in a fishy body odor in affected individuals. While there are no additional signs and symptoms, the condition can have profound psychosocial consequences.

Identifier: ORPHA:468726
Parent terms: is a Disorder of amino acid and other organic acid metabolism

Associated genes (1):
- FMO3 (flavin containing dimethylaniline monoxygenase 3): disease-causing germline mutation(s) (loss of function), PMID:20301282 PMID:19321370
